PMC9414743-NIHMS1797327-supplement-2.xlsx-DEGs-Cluster3 VS Cluster2 DN
Homo sapiens, Enrichr library Rummagene signatures

Study: PMC9414743
Set type: gene sets mined from supplementary tables of open-access papers
Resource: https://rummagene.com/

Labelled down (674):
ABCC1, ABHD1, ACADSB, ACER3, ACOT9, ACP3, ACSL1, ACSM1, ACSM3, ADAM32, ADAM9, ADRB1, ADRB2, AGR2, AGRN, AHNAK, AHR, AIFM3, AKAP7, AKR1C1, AKR1C2, AKR1C3, AKR1C4, AKR1E2, ALDH18A1,
ALDH1A3, ALOX15B, AMTN, ANGPTL4, ANKDD1A, ANKRD22, ANO3, ANO7, ANXA1, ANXA3, APOL1, APOL2, APOL3, APOL4, APRT, AQP3, AR, ARHGAP18, ARHGAP28, ARHGAP42, ARHGAP6, ARHGDIB, ARID5B, ARRDC4, ASS1,
ATAD1, ATF7IP2, ATP10A, ATP11B, ATP2C2, ATP6V1E2, ATXN1, B3GNT3, B3GNT6, BACE2, BANK1, BCAS1, BCAT1, BCHE, BCL2L14, BHMT2, BICDL2, BLVRA, BMP4, BMP7, BMPR1B, BST2, BTC, BTLA, CA12,
CA5B, CAB39L, CALD1, CAMKK2, CATSPERB, CBLC, CCL20, CCN1, CCNB3, CCND1, CCND2, CD109, CD40, CD8B, CD8B2, CDA, CDH3, CDK6, CDKL5, CEBPA, CEP290, CES1, CES1P1, CFAP300, CFD,
CGREF1, CHCHD10, CHI3L1, CHRM3, CHST15, CKAP4, CLDN10, CLDN8, CLEC7A, CLIP4, CNGB3, CNN2, CNTD1, CNTN3, COBLL1, COL18A1, COL27A1, COL2A1, COL4A5, COL6A1, COL9A3, COLEC12, COMT, COPZ2, COX7B2,
CPNE5, CREG1, CRISP2, CRISP3, CROT, CRYL1, CSGALNACT1, CSTA, CTH, CTSC, CTSH, CTSO, CUX2, CWH43, CXCL10, CXCL11, CYB5R2, CYBRD1, CYP1B1, CYP27A1, CYP39A1, CYP4F11, CYP4F12, CYP4F2, CYRIA,
DDIT4, DDIT4L, DDX43, DDX60, DHRS2, DHRS3, DHRS9, DHX58, DIAPH2, DIO3, DIPK1A, DKK1, DKK3, DNAH8, DNAJC15, DNASE1L3, DNASE2B, DPP4, DSC3, DSG2, DUSP1, DUSP2, DUSP5, ECHDC3, EDN1,
EFNA4, EGF, EHD3, EIF1AX, EIF1AY, EIF2AK4, ELL2, ELP3, EMB, EML1, EMP1, ENOX1, EPB41L3, EPDR1, EPHA1, EPHX2, EPS8L1, EPSTI1, ERG, ERGIC1, ERP27, ETHE1, EVC, F2R, F2RL3,
F5, FAH, FAM241A, FAM3D, FAS, FASN, FBLN2, FBN1, FBXO27, FBXO6, FHL1, FKBP11, FKBP5, FOLH1, FOLH1B, FOXQ1, FSTL1, FYB1, GABRA3, GADD45B, GAL, GAS7, GCAT, GDA, GDF15,
GHR, GINS4, GJB2, GJB3, GLI3, GLIPR2, GLUD1, GLUD2, GPNMB, GPR157, GPRC5D, GREM1, GRTP1, GSTT1, GTSF1, GUCY1A1, GUCY1B1, H2AC12, H2AC7, H2AJ, HADHA, HERC6, HES1, HFE, HLA-DRB1,
HLA-DRB3, HLA-DRB4, HLA-DRB5, HMGCS2, HOXB13, HPN, HS6ST3, HSH2D, HSP90AB1, HSP90AB3P, HSPA12A, HTR2C, HVCN1, ICAM1, IER3, IFI35, IFI44L, IFIT1, IFIT1B, IFIT3, IFITM1, IFITM2, IFITM3, IGF2BP1, IKZF1,
IL13RA2, IL15RA, IL18, IL18R1, IL1R2, IL1RAP, IL20RA, IL20RB, IL27RA, IL4R, IL6R, INAVA, IQGAP2, IRX4, ISG15, ITGA1, ITGA2, ITGA5, ITGB2, ITGB4, ITGB5, ITM2B, ITPR1, ITPRIP, IVD,
JAK3, KBTBD11, KDELR3, KDM5D, KIF1C, KIF7, KLF4, KLF9, KLK1, KLK4, KLK5, KRT19, KRT20, KRT222, KYNU, LACTB, LAD1, LAMA1, LAMA3, LATS2, LBH, LGALS3, LPAR3, LPAR6, LPCAT2,
LPCAT3, LRAT, LRRC8E, LRRK1, LRRK2, LTBP1, LTBR, LY6K, LYPD3, MAGEA1, MAGEA10, MAGEA11, MAGEA12, MAGEA2, MAGEA2B, MAGEA3, MAGEA4, MAGEA6, MAGEA8, MAGEA9, MAGEA9B, MALT1, MAOB, MAP2K6, MAVS,
MCC, MCCC2, MCOLN2, MDFI, MDFIC, ME1, MGP, MIPEP, MITF, MLEC, MLKL, MLPH, MLXIPL, MMEL1, MMP10, MMP7, MPP7, MPPED2, MPV17L, MPZL2, MSMB, MSX2, MX1, MX2, MYBPC1,
MYO1G, N4BP2L2, NAP1L2, NDN, NEDD9, NEXN, NFIX, NIPAL2, NKD1, NKX3-1, NLRP2, NLRP7, NME4, NOD2, NOTCH2, NPAS2, NPR1, NPY, NQO1, NQO2, NRIP1, NRK, NUDT10, NUDT11, NUDT2,
OAF, OAS1, OAS2, OASL, ODAM, OGT, OOEP, OR2A4, OR2A7, ORAI3, OSMR, P3H2, P3H4, P4HA1, PACSIN3, PAG1, PALMD, PAPSS2, PAQR5, PARP14, PARVB, PCDHB5, PCSK6, PDCD4, PDE4A,
PDGFA, PDLIM4, PDZD2, PERM1, PGC, PHKB, PHLDB3, PIGV, PIK3R1, PIP, PIR, PITX2, PKP1, PLA1A, PLA2G2A, PLA2G4A, PLA2G4F, PLA2G7, PLEKHA2, PLEKHN1, PLIN3, PLPP1, PLPP4, PLPP5, PLTP,
PMEPA1, POF1B, POLR3H, POP1, PPEF1, PPM1K, PRNP, PRR16, PRRG1, PSCA, PSTPIP2, PTEN, PTGER4, PTGS2, PTK6, PTPN13, PTPN14, PTPN20, PTPRB, PTPRE, PTPRO, PTPRR, PTPRT, PWWP3B, PXDN,
RAB27B, RAC2, RADIL, RANBP3L, RASGRP3, RASSF2, RB1, RBPMS2, REST, REXO2, RFLNA, RFPL1, RFPL2, RFPL3, RFPL4A, RFPL4AL1, RFX6, RGN, RGS1, RGS10, RGS13, RGS2, RHOD, RHOV, RILPL2,
RNASET2, RNF144B, RNF43, RORB, RPL39L, RPS4X, RSL1D1, SAMD5, SDR16C5, SEMA3C, SEMA3D, SERINC5, SERPINA1, SERPING1, SERPINI1, SFN, SFT2D1, SGMS1, SH2D4A, SH3KBP1, SHFL, SHLD2, SIAE, SIDT1, SIM2,
SLC10A7, SLC12A1, SLC12A2, SLC12A8, SLC16A2, SLC16A5, SLC1A3, SLC23A1, SLC25A37, SLC25A43, SLC27A1, SLC2A10, SLC35F2, SLC39A8, SLC40A1, SLC6A8, SLC7A8, SLC9A2, SLC9A9, SLCO1B1, SLCO1B3, SLCO1B7, SLCO2A1, SLFN11, SLFN13,
SLFN5, SLIT3, SMAGP, SMO, SNX31, SNX5, SORD, SOSTDC1, SPDEF, SPESP1, SPINK1, SPTLC3, SQOR, SRARP, SRGN, SRPX2, SSX1, SSX2, SSX2B, SSX3, SSX4, SSX4B, SSX5, SSX6P, SSX7,
SSX8P, SSX9P, ST3GAL6, ST6GALNAC1, STAP2, STEAP1, STEAP1B, STEAP2, STEAP4, STYK1, SYNPO2, SYPL1, TAC1, TACC1, TACSTD2, TAF4B, TBX1, TCEA3, TCF15, TDO2, TEAD2, TESMIN, TFPI2, TGFBR2, TGIF2,
TGM2, THSD4, TM4SF1, TMBIM1, TMC6, TMCC3, TMCO4, TMEM144, TMEM168, TMEM204, TMEM64, TMEM71, TMEM87A, TMPRSS11E, TMPRSS2, TNFRSF10A, TNFRSF10B, TNFRSF10C, TNFRSF10D, TNFRSF18, TNFRSF21, TNFSF10, TNS4, TPD52L1, TPM4,
TPRG1, TRAM1L1, TRAP1, TRIM34, TRPM4, TRPM6, TRPM7, TRPS1, TRPV4, TRPV6, TSLIG3A, TSPAN33, TSPAN5, TSPAN6, TTC22, TUB, TYRP1, UBXN10, UGT2B10, UGT2B11, UGT2B15, UGT2B17, UGT2B28, UGT2B4, UGT2B7,
ULBP1, ULBP2, ULBP3, VASN, VAV1, VAV3, VDR, VGLL1, VIPR1, VSIG10L, VSIG2, VSNL1, VSTM2L, WDR72, WIF1, WNT5B, WWTR1, XAF1, YAP1, ZCCHC24, ZG16B, ZNF469, ZNRF3, ZYG11A
